# arabinose-5-phosphate isomerase activity

Organism: Arabidopsis thaliana
Source: Gene Ontology annotations
Aspect: molecular function
Evidence codes: IEA electronic annotation

Catalysis of the reaction: D-arabinose 5-phosphate = D-ribulose 5-phosphate + 2 H+.

Genes annotated directly (1):
- SETH3 (Sugar isomerase (SIS) family protein): enables, IEA

Identifier: GO:0019146
Parent terms: is a intramolecular oxidoreductase activity, interconverting aldoses and ketoses
